Organism: Mus musculus
Source: Enrichr library MGI Mammalian Phenotype 2017
Set type: genes associated with a phenotype

Genes (21):
- Mttp (microsomal triglyceride transfer protein)
- Brd2 (bromodomain containing 2)
- Sptlc1 (serine palmitoyltransferase, long chain base subunit 1)
- Bbs4 (Bardet-Biedl syndrome 4)
- Lepr (leptin receptor)
- Apoe (apolipoprotein E)
- Zeb1 (zinc finger E-box binding homeobox 1)
- Ldlr (low density lipoprotein receptor)
- THUMPD3-AS1
- Abcg5 (ATP binding cassette subfamily G member 5)
- Fads1 (fatty acid desaturase 1)
- Cavin1 (caveolae associated 1)
- Sptlc2 (serine palmitoyltransferase, long chain base subunit 2)
- Phyh (phytanoyl-CoA hydroxylase)
- Tlr2 (toll-like receptor 2)
- Umod (uromodulin)
- Ghr (growth hormone receptor)
- Bhmt (betaine-homocysteine methyltransferase)
- Ces1g (carboxylesterase 1G)
- Pck1 (phosphoenolpyruvate carboxykinase 1, cytosolic)
- Cd36 (CD36 molecule)

Set: MP:0003949 abnormal circulating lipid level
